Organism: Homo sapiens
Source: Signalink, ConsensusPathDB

Genes (45):
UCHL5, DAB2, PPP1CA, ITCH, PPM1A, NEDD4L, MAP3K1, PIAS1, RNF111, NUP214, SMURF2, ROR2, PPP1CC, TRIM33, WWP1, NUP153, NR3C1, SIRT1, PPP1R15A, SKI, CTDSP2, SMURF1, SUMO1, SMAD6, BAMBI,
CTNNB1, AXIN1, EIF4E, ZFYVE9, ESR1, CTDNEP1, CTDSP1, KAT2A, FOXH1, FBXW11, PIAS3, TGIF1, HIPK2, PML, PIAS4, SKIL, SNIP1, DAXX, XPO1, HGS

Pathway: TGF-Ncore
